Organism: Homo sapiens
Source: Orphanet rare diseases and associated genes

Associated genes (2):
- EYA1 (EYA transcriptional coactivator and phosphatase 1): disease-causing germline mutation(s), PMID:9359046 PMID:23840632
- SIX1 (SIX homeobox 1): disease-causing germline mutation(s), PMID:15141091

Disease: Branchiootic syndrome
Branchiootic syndrome is a rare, genetic multiple congenital anomalies syndrome characterized by second branchial arch anomalies (branchial cysts and fistulae), malformations of the outer, middle and inner ear associated with sensorineural, mixed or conductive hearing loss, and the absence of renal abnormalities. Typical ear findings consist of malformed auricles (e.g. lop or cupped ears), preauricular pits and/or tags, and middle and/or inner ear dysplasias (inculding cochlear, vestibular and semicircular channel hypoplasia, malformation of the ossicles and of middle ear space).
Identifier: ORPHA:52429
Parent terms: is a Multiple congenital anomalies/dysmorphic syndrome without intellectual disability; is a Rare syndromic genetic deafness; is a Genetic multiple congenital anomalies/dysmorphic syndrome without intellectual disability
